Disease: myelodysplastic/myeloproliferative neoplasm
Species: Xenopus tropicalis
Database: Alliance of Genome Resources disease annotations
Description: A myeloid neoplasm that results in the overproduction of white blood cells.
Identifier: DOID:4972
Synonyms: MDS/MPN; myelodysplastic myeloproliferative cancer; Myelodysplastic-Myeloproliferative Disease; Myelodysplastic-Myeloproliferative Diseases; myelodysplastic syndrome/myeloproliferative neoplasm; myeloproliferative/myelodysplastic syndromes
Parent terms: is a myeloid neoplasm; is a bone marrow disease
Child terms with annotated genes: juvenile myelomonocytic leukemia (11); atypical chronic myeloid leukemia, BCR-ABL1 negative (1); chronic myelomonocytic leukemia (6)
Evidence codes: IEA electronic annotation

Associated genes (1):
- dido1 (death inducer-obliterator 1): implicated via orthology, IEA based on Dido1 (Mmu)

Further genes annotated to more specific terms (18):
LOC100486059, tet2, akap12, nf1, fgfr1, ptpn11, ptpn6, jak3, csf3r, asxl1, ezh2, ptpn11b, arhgap26, kdm6a, kras, cbl, flt3, cdkn2b
